Organism: Homo sapiens
Source: Harmonizome dataset Sanger Dependency Map Cancer Cell Line Proteomics
Set type: cell line
Association: gene-cell line associations by differential expression of genes across cell lines
Measurement: protein expression by mass spectrometry

Higher abundance (99):
- SUB1 (SUB1 regulator of transcription)
- DENR (density regulated re-initiation and release factor)
- ACP1 (acid phosphatase 1)
- DCAF6 (DDB1 and CUL4 associated factor 6)
- IWS1 (interacts with SUPT6H, CTD assembly factor 1)
- OLA1 (Obg like ATPase 1)
- PRMT5 (protein arginine methyltransferase 5)
- CHD1L (chromodomain helicase DNA binding protein 1 like)
- RPS12 (ribosomal protein S12)
- FAHD2A (fumarylacetoacetate hydrolase domain containing 2A)
- HERC2 (HECT and RLD domain containing E3 ubiquitin protein ligase 2)
- TRPC3 (transient receptor potential cation channel subfamily C member 3)
- KPNB1 (karyopherin subunit beta 1)
- WDR77 (WD repeat domain 77)
- WDR70 (WD repeat domain 70)
- FHOD1 (formin homology 2 domain containing 1)
- BTF3L4 (basic transcription factor 3 like 4)
- TSPYL5 (TSPY like 5)
- POLR1G (RNA polymerase I subunit G)
- DNPH1 (2'-deoxynucleoside 5'-phosphate N-hydrolase 1)
- AAGAB (alpha and gamma adaptin binding protein)
- COPRS (coordinator of PRMT5 and differentiation stimulator)
- HPRT1 (hypoxanthine phosphoribosyltransferase 1)
- STRN (striatin)
- MAGEA4 (MAGE family member A4)
- LZIC (leucine zipper and CTNNBIP1 domain containing)
- ABCF1 (ATP binding cassette subfamily F member 1)
- PRRC2A (proline rich coiled-coil 2A)
- WASH6P (WASP family homolog 6, pseudogene)
- ZC3HAV1L (ZC3HAV1 like)
- IGF2BP2 (insulin like growth factor 2 mRNA binding protein 2)
- TECPR2 (tectonin beta-propeller repeat containing 2)
- MMP3 (matrix metallopeptidase 3)
- DFFA (DNA fragmentation factor subunit alpha)
- UCHL5 (ubiquitin C-terminal hydrolase L5)
- COL21A1 (collagen type XXI alpha 1 chain)
- TMT1B (thiol methyltransferase 1B)
- HEXIM1 (HEXIM P-TEFb complex subunit 1)
- HNRNPH2 (heterogeneous nuclear ribonucleoprotein H2)
- ASNS (asparagine synthetase (glutamine-hydrolyzing))
- GSTCD (glutathione S-transferase C-terminal domain containing)
- ARL3 (ARF like GTPase 3)
- USP3 (ubiquitin specific peptidase 3)
- PPIG (peptidylprolyl isomerase G)
- CCDC43 (coiled-coil domain containing 43)
- OSBPL8 (oxysterol binding protein like 8)
- NAP1L1 (nucleosome assembly protein 1 like 1)
- DYNC1LI2 (dynein cytoplasmic 1 light intermediate chain 2)
- TIMCC (TIM double twin CX3C motif chaperone)
- PSMC3 (proteasome 26S subunit, ATPase 3)
- NEK9 (NIMA related kinase 9)
- VCL (vinculin)
- PGK2 (phosphoglycerate kinase 2)
- EIF2D (eukaryotic translation initiation factor 2D)
- NIT1 (nitrilase 1)
- FKBP10 (FKBP prolyl isomerase 10)
- NEDD8 (NEDD8 ubiquitin like modifier)
- LOC100507393 (putative uncharacterized protein FLJ44672-like)
- ANXA1 (annexin A1)
- FKBP3 (FKBP prolyl isomerase 3)
- ISYNA1 (inositol-3-phosphate synthase 1)
- BKGD (beta-keto-L-gulonate decarboxylase)
- DUSP3 (dual specificity phosphatase 3)
- CABP7 (calcium binding protein 7)
- TSNAX (translin associated factor X)
- ZC3H15 (zinc finger CCCH-type containing 15)
- ITPA (inosine triphosphatase)
- EIF2S2 (eukaryotic translation initiation factor 2 subunit beta)
- ASPSCR1 (ASPSCR1 tether for SLC2A4, UBX domain containing)
- TWSG1 (twisted gastrulation BMP signaling modulator 1)
- USP14 (ubiquitin specific peptidase 14)
- PAIP1 (poly(A) binding protein interacting protein 1)
- UBTF (upstream binding transcription factor)
- GMFB (glia maturation factor beta)
- LOC102724603 (uncharacterized LOC102724603)
- OTUD4 (OTU deubiquitinase 4)
- IST1 (IST1 factor associated with ESCRT-III)
- EIF4EBP1 (eukaryotic translation initiation factor 4E binding protein 1)
- LHPP (phospholysine phosphohistidine inorganic pyrophosphate phosphatase)
- ANP32A (acidic nuclear phosphoprotein 32 family member A)
- ATP2B1 (ATPase plasma membrane Ca2+ transporting 1)
- PEX14 (peroxisomal biogenesis factor 14)
- PHF6 (PHD finger protein 6)
- AMPD2 (adenosine monophosphate deaminase 2)
- DHRS4 (dehydrogenase/reductase 4)
- PSMC6 (proteasome 26S subunit, ATPase 6)
- C9orf40 (chromosome 9 open reading frame 40)
- PDIA6 (protein disulfide isomerase family A member 6)
- SUMO1 (small ubiquitin like modifier 1)
- CHMP3 (charged multivesicular body protein 3)
- CNBP (CCHC-type zinc finger nucleic acid binding protein)
- NIF3L1 (NGG1 interacting factor 3 like 1)
- SSB (small RNA binding exonuclease protection factor La)
- RPP40 (ribonuclease P/MRP subunit p40)
- CCNT1 (cyclin T1)
- PTRHD1 (peptidyl-tRNA hydrolase domain containing 1)
- ERCC6 (ERCC excision repair 6, chromatin remodeling factor)
- MLKL (mixed lineage kinase domain like pseudokinase)
- NME1 (NME/NM23 nucleoside diphosphate kinase 1)

Lower abundance (99):
- AASTH16
- ABHD16A (abhydrolase domain containing 16A, phospholipase)
- ACSL1 (acyl-CoA synthetase long chain family member 1)
- AQR (aquarius intron-binding spliceosomal factor)
- ATP13A3 (ATPase 13A3)
- ATP6V1B1 (ATPase H+ transporting V1 subunit B1)
- BASP1 (brain abundant membrane attached signal protein 1)
- BCKDK (branched chain keto acid dehydrogenase kinase)
- BDH1 (3-hydroxybutyrate dehydrogenase 1)
- BSDC1 (BSD domain containing 1)
- C2CD5 (C2 calcium dependent domain containing 5)
- CAMLG (calcium modulating ligand)
- CCDC51 (coiled-coil domain containing 51)
- CCDC86 (coiled-coil domain containing 86)
- CENPB (centromere protein B)
- CENPU (centromere protein U)
- CMAS (cytidine monophosphate N-acetylneuraminic acid synthetase)
- CXorf38 (chromosome X open reading frame 38)
- ELMOD2 (ELMO domain containing 2)
- EML3 (EMAP like 3)
- EPB41 (erythrocyte membrane protein band 4.1)
- EPHB2 (EPH receptor B2)
- ETFDH (electron transfer flavoprotein dehydrogenase)
- EXOSC2 (exosome component 2)
- GNL2 (G protein nucleolar 2)
- HSP90AB3P (heat shock protein 90 alpha family class B member 3, pseudogene)
- KDM2A (lysine demethylase 2A)
- LAD1 (ladinin 1)
- LAMTOR3 (late endosomal/lysosomal adaptor, MAPK and MTOR activator 3)
- LDLR (low density lipoprotein receptor)
- LOC100128898 (latexin pseudogene)
- LOC101927523
- LYSMD1 (LysM domain containing 1)
- MAGT1 (magnesium transporter 1)
- MBD2 (methyl-CpG binding domain protein 2)
- MED26 (mediator complex subunit 26)
- MED6 (mediator complex subunit 6)
- MID1 (midline 1)
- MLF2 (myeloid leukemia factor 2)
- MLLT1 (MLLT1 super elongation complex subunit)
- MMGT1 (membrane magnesium transporter 1)
- MRRF (mitochondrial ribosome recycling factor)
- MTMR11 (myotubularin related protein 11)
- NDUFAF1 (NADH:ubiquinone oxidoreductase complex assembly factor 1)
- NDUFB5 (NADH:ubiquinone oxidoreductase subunit B5)
- NDUFC2 (NADH:ubiquinone oxidoreductase subunit C2)
- NFIB (nuclear factor I B)
- NIP7 (nucleolar pre-rRNA processing protein NIP7)
- NUDT19 (nudix hydrolase 19)
- OAS2 (2'-5'-oligoadenylate synthetase 2)
- OCLN (occludin)
- OGT (O-linked N-acetylglucosamine (GlcNAc) transferase)
- OTUD5 (OTU deubiquitinase 5)
- P3H3 (prolyl 3-hydroxylase 3)
- PIM1 (Pim-1 proto-oncogene, serine/threonine kinase)
- POLR1A (RNA polymerase I subunit A)
- PRC1 (protein regulator of cytokinesis 1)
- PTTG1IP (PTTG1 interacting protein)
- RAB14 (RAB14, member RAS oncogene family)
- RAB33B (RAB33B, member RAS oncogene family)
- RAB5A (RAB5A, member RAS oncogene family)
- RMI2 (RecQ mediated genome instability 2)
- RPGRIP1L (RPGRIP1 like)
- RWDD4 (RWD domain containing 4)
- SLC27A1 (solute carrier family 27 member 1)
- SLC27A4 (solute carrier family 27 member 4)
- SLC30A9 (solute carrier family 30 member 9)
- SLC39A11 (solute carrier family 39 member 11)
- SMARCA4 (SWI/SNF related BAF chromatin remodeling complex subunit ATPase 4)
- SMARCD3 (SWI/SNF related BAF chromatin remodeling complex subunit D3)
- SMC5 (structural maintenance of chromosomes 5)
- SMC6 (structural maintenance of chromosomes 6)
- SNX29 (sorting nexin 29)
- SPNS1 (SPNS lysolipid transporter 1, lysophospholipid)
- SS18 (SS18 subunit of BAF chromatin remodeling complex)
- STARD7 (StAR related lipid transfer domain containing 7)
- SYK (spleen associated tyrosine kinase)
- SYNRG (synergin gamma)
- TAP1 (transporter 1, ATP binding cassette subfamily B member)
- TCF12 (transcription factor 12)
- TIMM8B (translocase of inner mitochondrial membrane 8 homolog B)
- TMEM126A (transmembrane protein 126A)
- TMEM165 (transmembrane protein 165)
- TMEM184C (transmembrane protein 184C)
- TRIM56 (tripartite motif containing 56)
- TTC22 (tetratricopeptide repeat domain 22)
- UBAP1 (ubiquitin associated protein 1)
- UQCRC2 (ubiquinol-cytochrome c reductase core protein 2)
- UQCRFS1 (ubiquinol-cytochrome c reductase, Rieske iron-sulfur polypeptide 1)
- VEZF1 (vascular endothelial zinc finger 1)
- WAPL (WAPL cohesin release factor)
- WDR13 (WD repeat domain 13)
- XIAP (X-linked inhibitor of apoptosis)
- XPNPEP3 (X-prolyl aminopeptidase 3)
- XYLT1 (xylosyltransferase 1)
- YEATS2 (YEATS domain containing 2)
- YME1L1 (YME1 like 1 ATPase)
- ZC3H7A (zinc finger CCCH-type containing 7A)
- ZNF229 (zinc finger protein 229)

Gene set: NCI-H1581
cell line derived from Non-Small Cell Lung Carcinoma Tumour (Cell Model Passports, SIDM00748)
Link: https://cellmodelpassports.sanger.ac.uk/passports/SIDM00748
